Organism: Homo sapiens
Source: Enrichr library lncHUB lncRNA Co-Expression
Set type: genes whose expression correlates most with the named gene across public RNA-seq samples
Resource: https://amp.pharm.mssm.edu/lnchub/

Genes (100):
ARL17A, NPIPB4, GAB3, TUT4, AGO4, RBM33, SPN, SPDYE21, PRAM1, NPIPB3, DENND3, MACROH2A1, ARID1B, BTBD18, NKTR, SPDYE2B, SLC9D1, CNTRL, TSSK4, SPDYE9, CCDC200, NPIPB2, ZNF169, ZNF609, ZNF70,
OGT, GOLGA8K, NPIPB6, CCNL1, CASP2, ZNF8, PAN3, TEX52, SPDYE6, RSKR, RGL4, DCUN1D2, PIKFYVE, NFE2, MPHOSPH9, NPIPB9, ZNF207, MPO, PRSS57, TAS2R10, IRAK3, CSF3R, C11orf21, TSSK3, ZNF852,
HELB, GOLGA8R, TSPAN32, ATAD5, AGAP5, SPDYE1, ATP8B4, TEC, PHIP, NPIPB8, LRRC37B, NUTM2G, EBLN2, KMT2D, ARRDC5, MSH5, LRRC37A2, DNAH1, MIS18BP1, SPDYE5, CUL4A, SPDYE2, SEC31B, AGTPBP1, NPIPB5,
ATG16L2, HNRNPH1, TPP2, ADGRE2, TUBGCP3, DENND4B, DNHD1, PCID2, S100Z, LRRC37A, SRRM2, ZNF445, WDFY2, RNF24, ITGA4, ARL17B, FAM186B, PARVG, SLC22A16, RGS18, LINGO3, TFDP1, ZNF808, RAB44, SPDYE16

Gene list: DCUN1D2-AS
